Organism: Saccharomyces cerevisiae S288C
Source: Saccharomyces Genome Database phenotype annotations

Genes whose perturbation gives this phenotype (4):
- CDC15 (serine/threonine protein kinase CDC15): conditional, classical genetics, elevated temperature (37°C) | sorbitol (1 M) PMID:9852155
- CDC14 (phosphoprotein phosphatase CDC14): conditional, classical genetics, elevated temperature (37°C), cyclin-specific APC (anaphase-promoting complex) activity defective PMID:9763445
- NUD1 (Nud1p): conditional, classical genetics, elevated temperature (37°C), 70 % of cells arrest as large budded cells with a long spindle and separated nuclei, while the remai PMID:15313466; conditional, classical genetics, elevated temperature (37°C) | alpha factor block release, arrest in late anaphase with inactive Dbf2p-Mob1p PMID:23579499
- CDC5 (polo kinase CDC5): conditional, classical genetics, elevated temperature (37°C), mutant cells fail to complete anaphase B PMID:9482731

Phenotype: cell cycle progression in late anaphase: arrested
Progression of cells through late anaphase during M phase of the mitotic cell cycle.
